DHX33
Homo sapiens, miEAA, NPInter mature

microRNAs (21):
hsa-miR-23b-3p, hsa-miR-494-3p, hsa-miR-761, hsa-miR-759, hsa-miR-548f-3p, hsa-miR-4291, hsa-miR-338-3p, hsa-miR-570-3p, hsa-miR-27b-3p, hsa-miR-3145-3p, hsa-miR-548a-3p, hsa-miR-543, hsa-miR-548e-3p, hsa-miR-300, hsa-miR-381-3p, hsa-miR-27a-3p, hsa-miR-16-2-3p, hsa-miR-875-3p, hsa-miR-195-3p, hsa-miR-548x-3p, hsa-miR-3117-3p
